Organism: Rattus norvegicus
Source: miEAA, GO Annotations indirect mature

microRNAs (2):
rno-miR-1-3p, rno-miR-206-3p

microRNA set: skeletal muscle organ development (GO:0060538)
